GO term: DNA polymerase III, clamp loader complex
Species: Escherichia coli K-12
Database: Gene Ontology annotations
Description: A heptamer that includes the tau and gamma products of the dnaX gene and the chi/psi subcomplex. Confers structural asymmetry that allows the polymerase to replicate both leading and lagging strands.
Identifier: GO:0043846
Synonyms: DNA polymerase III, DnaX complex; DNA polymerase III, DnaX subcomplex
Parent terms: is a nuclear protein-containing complex; part of DNA polymerase III complex
Aspect: cellular component
Evidence codes: IDA direct assay; IPI physical interaction

Genes annotated directly (5):
- DnaX-gamma: part of, IDA PMID:8376347
- holA (DNA polymerase III subunit delta): part of, IPI PMID:26798827
- holB (DNA polymerase III subunit delta'): part of, IPI PMID:26798827
- holC (DNA polymerase III subunit chi): part of, IPI PMID:26798827
- holD (DNA polymerase III subunit psi): part of, IPI PMID:26798827
